# mitochondrial crista (GO:0030061)

Organism: Homo sapiens
Source: miEAA, GO Annotations indirect mature

microRNAs (30):
hsa-miR-578 hsa-miR-708-5p hsa-miR-548ao-5p hsa-miR-4534 hsa-miR-8082 hsa-miR-7158-5p hsa-miR-758-3p hsa-miR-215-5p hsa-miR-4284 hsa-miR-203a-3p hsa-miR-320a-3p hsa-miR-8073 hsa-miR-200b-3p hsa-miR-4686 hsa-miR-4720-3p hsa-miR-4804-3p hsa-miR-192-5p hsa-miR-1257 hsa-miR-149-5p hsa-miR-548ax hsa-miR-526b-5p hsa-miR-24-3p hsa-miR-221-5p hsa-miR-34a-5p hsa-miR-18a-5p
hsa-miR-200c-3p hsa-miR-4635 hsa-miR-3611 hsa-miR-375-3p hsa-miR-429
